Organism: Mus musculus
Source: miEAA, GO Annotations indirect mature

microRNAs (83):
mmu-miR-504-5p, mmu-miR-3971, mmu-miR-7b-5p, mmu-miR-466n-5p, mmu-miR-297a-5p, mmu-miR-466f-3p, mmu-miR-30b-5p, mmu-miR-1894-5p, mmu-miR-1192, mmu-miR-692, mmu-miR-201-5p, mmu-miR-669f-3p, mmu-miR-466o-3p, mmu-miR-324-3p, mmu-miR-377-3p, mmu-miR-362-5p, mmu-miR-140-5p, mmu-miR-466m-5p, mmu-miR-31-5p, mmu-miR-467f, mmu-miR-3108-5p, mmu-miR-466l-5p, mmu-miR-709, mmu-miR-466j, mmu-miR-1903,
mmu-miR-669m-5p, mmu-miR-425-5p, mmu-miR-876-3p, mmu-miR-297b-5p, mmu-miR-669c-3p, mmu-miR-29a-3p, mmu-miR-1193-3p, mmu-miR-30c-5p, mmu-miR-670-5p, mmu-miR-205-5p, mmu-miR-466d-5p, mmu-miR-466i-5p, mmu-miR-148a-3p, mmu-miR-27b-3p, mmu-miR-362-3p, mmu-miR-1960, mmu-miR-148b-3p, mmu-miR-344-3p, mmu-miR-149-5p, mmu-miR-329-3p, mmu-miR-34b-5p, mmu-miR-466f, mmu-miR-211-5p, mmu-miR-128-3p, mmu-miR-223-3p,
mmu-miR-136-5p, mmu-miR-30a-5p, mmu-miR-30d-5p, mmu-miR-9-5p, mmu-let-7b-5p, mmu-miR-340-5p, mmu-miR-532-3p, mmu-miR-495-3p, mmu-miR-27a-3p, mmu-miR-3065-5p, mmu-miR-207, mmu-miR-384-5p, mmu-miR-204-5p, mmu-miR-15a-5p, mmu-miR-107-3p, mmu-miR-466h-5p, mmu-miR-129-5p, mmu-miR-466k, mmu-miR-17-5p, mmu-miR-1941-5p, mmu-miR-1892, mmu-miR-466m-3p, mmu-miR-210-3p, mmu-miR-30e-5p, mmu-miR-195a-5p,
mmu-miR-152-3p, mmu-miR-1b-3p, mmu-miR-677-5p, mmu-miR-155-5p, mmu-miR-206-3p, mmu-miR-466q, mmu-miR-297c-5p, mmu-miR-741-3p

microRNA set: positive regulation of cell-matrix adhesion (GO:0001954)
